ribosome (GO:0005840)
Caenorhabditis elegans, WormEnrichr library GO Cellular Component AutoRIF Predicted zscore

Set type: genes predicted for the term from their co-expression with genes already linked to it

Genes (200):
ama-1, ani-1, apc-17, arid-1, athp-1, atm-1, attf-3, B0511.12, bltp-2, C10G11.6, C32D5.10, C50F2.2, cand-1, cbd-1, cbp-1, cdc-48.1, ced-3, ced-5, cept-2, chc-1, chs-1, cip-2A, clk-2, cmtr-1, cnk-1,
csk-1, cye-1, cyh-1, D1044.6, dcaf-1, ddl-2, depd-5, dgk-4, dhc-1, dhhc-8, dna-2, dock-11, dog-1, eel-1, egl-27, egrh-3, emb-5, F13B12.6, F20G4.2, F41H10.3, F45F2.10, F53F8.5, F54B3.1, F54E12.2, fcho-1,
gex-3, gla-3, gld-4, gls-1, gpa-16, gsox-1, H05L14.2, hcp-1, hecd-1, him-1, hrde-1, hrpu-1, icp-1, imb-3, inpp-4B, ints-1, ints-2, K05C4.4, K12D12.5, kin-4, klp-19, larp-1, lat-1, let-418, let-526,
let-711, let-765, lin-13, lin-36, lin-41, luc-7L3, M03C11.3, M04F3.5, M106.2, mask-1, math-33, mel-28, met-2, mrck-1, mrp-7, msh-6, mtm-10, mut-7, nefr-1, nhl-2, nmy-2, nos-3, npp-10, npp-14, npp-21,
npp-3, npp-6, npp-7, npp-9, nucl-1, par-3, par-4, parp-1, pdzd-8, picd-1, pis-1, pod-1, pole-1, polq-1, ppm-1.D, pqn-20, pqn-59, pqn-87, psme-4, ptc-1, R119.1, rbc-2, rbm-12, rbm-26, rga-4,
rict-1, rnp-8, rrf-3, rsa-2, rtel-1, scc-2, scc-3, scpr-1, sec-16A.1, sel-5, sep-1, set-14, set-16, set-9, sin-3, sinh-1, slmp-1, smc-3, smc-4, smc-6, smg-2, smgl-2, snrp-200, spk-1, spr-5,
sqv-5, ssl-1, sumv-1, sur-2, T11G6.5, T19B4.5, T23H2.3, T24B8.7, taf-2, taf-6.2, tbc-20, tftc-1, tim-1, tmem-131, top-2, tres-1, trr-1, tsct-2, uba-2, ubr-5, ubxn-3, unc-40, usp-48, vbh-1, vps-35,
W04A8.6, wee-1.3, wnk-1, wrn-1, wve-1, xpc-1, xpo-1, Y34D9A.7, Y35H6.3, Y41D4B.4, Y48G1C.8, Y50D7A.8, Y53F4B.9, Y56A3A.16, Y57A10A.31, Y59A8B.21, Y65A5A.2, Y71G12B.13, Y79H2A.3, Y92H12BR.7, ZK688.5, znf-236, ztf-20, zyg-8, zyg-9
